microRNA set: Virion - Human immunodeficiency virus
Species: Homo sapiens
Database: miEAA, KEGG mature

microRNAs (120):
- hsa-miR-4695-5p
- hsa-miR-548g-5p
- hsa-miR-548d-3p
- hsa-miR-548aw
- hsa-miR-4722-5p
- hsa-miR-150-5p
- hsa-miR-335-5p
- hsa-miR-556-5p
- hsa-miR-9-3p
- hsa-miR-3929
- hsa-miR-146a-5p
- hsa-miR-26b-5p
- hsa-miR-663a
- hsa-miR-6512-3p
- hsa-miR-6884-5p
- hsa-miR-5787
- hsa-miR-548ac
- hsa-miR-4731-5p
- hsa-miR-3614-5p
- hsa-miR-3183
- hsa-miR-211-5p
- hsa-miR-3975
- hsa-miR-4793-3p
- hsa-miR-7703
- hsa-miR-548x-5p
- hsa-miR-1468-3p
- hsa-miR-139-5p
- hsa-miR-146a-3p
- hsa-miR-6817-3p
- hsa-miR-1237-3p
- hsa-miR-302d-5p
- hsa-miR-5197-5p
- hsa-miR-6808-5p
- hsa-miR-34b-3p
- hsa-miR-6832-3p
- hsa-miR-6889-3p
- hsa-miR-548f-5p
- hsa-miR-638
- hsa-miR-4786-3p
- hsa-miR-6840-3p
- hsa-miR-302b-5p
- hsa-miR-4636
- hsa-miR-4732-5p
- hsa-miR-203a-3p
- hsa-miR-665
- hsa-miR-6868-3p
- hsa-miR-3674
- hsa-miR-4696
- hsa-miR-548z
- hsa-miR-6867-3p
- hsa-miR-2114-3p
- hsa-miR-1248
- hsa-miR-769-3p
- hsa-miR-133b
- hsa-miR-6501-3p
- hsa-miR-3188
- hsa-miR-548aj-5p
- hsa-miR-940
- hsa-miR-510-3p
- hsa-miR-4685-3p
- hsa-miR-485-5p
- hsa-miR-4252
- hsa-miR-7843-3p
- hsa-miR-7113-3p
- hsa-miR-7110-3p
- hsa-miR-450b-3p
- hsa-miR-3182
- hsa-miR-6849-3p
- hsa-miR-6769b-3p
- hsa-miR-766-3p
- hsa-miR-6737-3p
- hsa-miR-2467-5p
- hsa-miR-3916
- hsa-miR-126-3p
- hsa-miR-181a-5p
- hsa-miR-204-5p
- hsa-miR-3125
- hsa-miR-451b
- hsa-miR-5193
- hsa-miR-9-5p
- hsa-miR-494-3p
- hsa-miR-6873-3p
- hsa-miR-7157-3p
- hsa-miR-6720-5p
- hsa-miR-4478
- hsa-miR-224-5p
- hsa-miR-6784-5p
- hsa-miR-6859-5p
- hsa-miR-6893-5p
- hsa-miR-494-5p
- hsa-miR-622
- hsa-miR-6845-3p
- hsa-miR-3662
- hsa-miR-4469
- hsa-miR-596
- hsa-miR-1252-3p
- hsa-miR-6823-3p
- hsa-miR-660-3p
- hsa-miR-877-5p
- hsa-miR-6500-3p
- hsa-miR-6800-3p
- hsa-miR-4723-3p
- hsa-miR-495-5p
- hsa-miR-508-5p
- hsa-miR-1827
- hsa-miR-4470
- hsa-miR-548bb-3p
- hsa-miR-5008-3p
- hsa-miR-4713-3p
- hsa-miR-4649-3p
- hsa-miR-3667-5p
- hsa-miR-548h-3p
- hsa-miR-4698
- hsa-miR-4287
- hsa-miR-4505
- hsa-miR-6832-5p
- hsa-miR-4316
- hsa-miR-3670
- hsa-miR-7160-5p
- hsa-miR-4768-3p
